Organism: Homo sapiens
Source: DSigDB
Evidence: approved drug, PubChem bioassay activity

Targets (2):
- ACE (angiotensin I converting enzyme)
- CFTR (CF transmembrane conductance regulator)

Compound: ramipril
